Organism: Mus musculus
Source: miEAA, miRBase Seed family mature

microRNAs (1):
- mmu-miR-7653-5p

microRNA set: AAGGGGC
